NECAP2 (Homo sapiens): relations recorded in curated interaction databases

NECAP2 interacts with AAK1 (BioGRID) [PMID 35271311]; AMPH (HPRD) [PMID 17762867]; ANKRD28 (IntAct/BioGRID) [PMID 26186194, 28514442, 33961781]; AP1B1 (IntAct/BioGRID) [PMID 26186194, 28514442, 33961781, 35271311]; AP1G1 (BioGRID) [PMID 14665628, 26186194, 33961781]; AP1M1 (BioGRID) [PMID 26186194]; AP2A1 (IntAct/BioGRID) [PMID 26186194, 28514442, 33961781, 35271311]; AP2A2 (IntAct/BioGRID) [PMID 26186194, 28514442, 33961781, 35271311]; AP2B1 (IntAct/BioGRID/HPRD) [PMID 16189514, 26186194, 28514442, 33961781, 35271311]; AP2M1 (IntAct/BioGRID) [PMID 19380743, 24189400, 26186194, 28514442, 33961781, 35271311]; AP2S1 (IntAct/BioGRID) [PMID 26186194, 28514442, 33961781, 35271311]; APP (BioGRID) [PMID 21832049]; ARF4 (BioGRID) [PMID 35844135]; ARF5 (BioGRID) [PMID 35844135]; BIN1 (HPRD) [PMID 17762867]; BMP2K (BioGRID) [PMID 35271311]; CARM1 (IntAct/BioGRID) [PMID 26186194, 28514442, 33961781]; CEP128 (IntAct/BioGRID) [PMID 26638075]; CEP170 (IntAct/BioGRID) [PMID 26638075]; CFTR (IntAct) [PMID 36012204]; DENND1A (HPRD) [PMID 17762867]; DVL2 (BioGRID) [PMID 36398662]; DYNC1I2 (BioGRID) [PMID 28718761]; EPS15 (IntAct/BioGRID/HPRD) [PMID 17762867, 19380743, 35271311]; EPS15L1 (BioGRID) [PMID 35271311].
NECAP2 interacts with EVA1B (BioGRID) [PMID 33961781]; FBXO11 (BioGRID) [PMID 26186194]; FGFR1 (IntAct/BioGRID) [PMID 35384245]; FN1 (IntAct/BioGRID) [PMID 19738201]; GGA1 (BioGRID) [PMID 14665628]; GGA2 (BioGRID) [PMID 14665628]; GHRL (BioGRID) [PMID 33961781]; GLOD4 (BioGRID) [PMID 35271311]; GOT1 (BioGRID) [PMID 33961781]; HSPA8 (BioGRID) [PMID 22939629]; INPPL1 (BioGRID) [PMID 33961781]; ITSN1 (IntAct/BioGRID) [PMID 26186194, 28514442]; MPI (BioGRID) [PMID 26344197]; NECAP1 (IntAct/BioGRID) [PMID 26186194, 28514442, 33961781]; NMI (IntAct/BioGRID/HPRD) [PMID 16189514]; NR2C2 (BioGRID) [PMID 30463901]; PHOSPHO1 (BioGRID) [PMID 33961781]; PLEKHA4 (BioGRID) [PMID 31091453]; PLSCR1 (IntAct/BioGRID/HPRD) [PMID 16189514]; PRKN (BioGRID) [PMID 35256949]; PRNP (IntAct/BioGRID) [PMID 29791485]; RUNDC3A (IntAct/BioGRID) [PMID 28514442, 33961781]; SCLT1 (IntAct/BioGRID) [PMID 26638075]; SMG1 (BioGRID) [PMID 35271311]; SPATA1 (IntAct/BioGRID) [PMID 28514442].
NECAP2 interacts with STAU1 (BioGRID) [PMID 36232890]; SYNJ1 (HPRD) [PMID 17762867]; TES (IntAct/BioGRID) [PMID 26186194, 28514442, 33961781]; TIPARP (BioGRID) [PMID 35439318]; TRAF2 (IntAct/BioGRID/HPRD) [PMID 16189514]; UBQLN2 (BioGRID) [PMID 33277362]; UFC1 (BioGRID) [PMID 26344197]; YRDC (BioGRID) [PMID 33961781]; ZRANB1 (BioGRID) [PMID 35944360]; ZYG11B (IntAct/BioGRID) [PMID 26186194, 28514442, 33961781].